Organism: Mus musculus
Source: miEAA, GO Annotations indirect mature

microRNAs (4):
- mmu-let-7b-5p
- mmu-miR-297a-5p
- mmu-miR-340-5p
- mmu-miR-425-5p

microRNA set: negative regulation of cysteine-type endopeptidase activity involved in execution phase of apoptosis (GO:2001271)
